osmolarity modulated swimming variant
Caenorhabditis elegans, WormBase phenotype annotations

The swimming behavior of animals are influenced or modulate by the osmolarity of the swimming buffer. The swimming of wild-type C. elegans animals are not affected by the osmolarity of the swimming liquid.

Identifier: WBPhenotype:0002233
Parent terms: is a organism osmotic stress response variant

Genes whose perturbation gives this phenotype (2):
- dat-1 (Sodium-dependent dopamine transporter): (allele) WBPaper00041219
- swip-10 (Metallo-beta-lactamase domain-containing protein 1): (allele) WBPaper00041219
